Disease: combined oxidative phosphorylation deficiency 48
Species: Danio rerio
Database: Alliance of Genome Resources disease annotations
Description: A combined oxidative phosphorylation deficiency that has material basis in homozygous or compound heterozygous mutation in the NSUN3 gene on chromosome 3q11.2.
Identifier: DOID:0112112
Synonyms: COXPD48; NSUN3-RELATED CONDITION
Parent terms: is a autosomal recessive disease; is a combined oxidative phosphorylation deficiency
Evidence codes: IEA electronic annotation

Associated genes (1):
- nsun3 (NOP2/Sun RNA methyltransferase 3): implicated via orthology, IEA based on NSUN3 (Hsa)
